resistance to chemicals: decreased (terbinafine)
Saccharomyces cerevisiae S288C, Saccharomyces Genome Database phenotype annotations

Parent terms: is a resistance to chemicals: decreased

Genes whose perturbation gives this phenotype (32):
- ARV1 (sterol homeostasis protein ARV1): null, classical genetics, hypersusceptible PMID:32678853; reduction of function, classical genetics, hypersusceptible PMID:32678853
- BRL1 (Brl1p): conditional, classical genetics, permissive temperature (30°C), similar results with brl1-2 PMID:26432634
- BRR6 (Brr6p): conditional, classical genetics, permissive temperature (30°C) PMID:20016074; conditional, classical genetics, permissive temperature (30°C) PMID:26432634; conditional, classical genetics, permissive temperature (30°C), growth defect exacerbated by terbinafine, a sterol biosynthesis inhibitor PMID:34549174
- CHL4 (Chl4p): null, heterozygous diploid, systematic mutation set PMID:14718172
- CNB1 (calcineurin regulatory subunit B): null, homozygous diploid, systematic mutation set PMID:24360837
- COQ10 (ubiquinone-binding protein COQ10): null, heterozygous diploid, systematic mutation set PMID:14718172
- ERG1 (squalene monooxygenase): null, heterozygous diploid, systematic mutation set PMID:14718172; reduction of function, classical genetics PMID:17043127; null, heterozygous diploid, systematic mutation set PMID:24360837
- FAS1 (tetrafunctional fatty acid synthase subunit FAS1): null, heterozygous diploid, systematic mutation set PMID:14718172
- GDS1 (Gds1p): null, heterozygous diploid, systematic mutation set PMID:14718172
- GET3 (guanine nucleotide exchange factor GET3): null, classical genetics, YPD PMID:35587358
- LDB16 (Ldb16p): null, classical genetics PMID:24434579
- NCP1 (NADPH--hemoprotein reductase): null, heterozygous diploid, systematic mutation set PMID:14718172
- NEM1 (Nem1-Spo7 phosphatase catalytic subunit NEM1): null, homozygous diploid, systematic mutation set PMID:24360837
- PDR8 (Pdr8p): null, heterozygous diploid, systematic mutation set PMID:14718172
- PGA1 (Pga1p): null, heterozygous diploid, systematic mutation set PMID:14718172
- PRI2 (DNA primase subunit PRI2): null, heterozygous diploid, systematic mutation set PMID:14718172
- PTK2 (protein kinase PTK2): null, classical genetics PMID:38567956
- PUT4 (proline permease PUT4): null, heterozygous diploid, systematic mutation set PMID:14718172
- RDL2 (thiosulfate sulfurtransferase RDL2): null, heterozygous diploid, systematic mutation set PMID:14718172
- RTS1 (protein phosphatase 2A regulatory subunit RTS1): null, heterozygous diploid, systematic mutation set PMID:14718172
- RUD3 (Rud3p): null, homozygous diploid, systematic mutation set PMID:24360837
- SCS7 (fatty acid alpha-hydroxylase): null, homozygous diploid, systematic mutation set PMID:24360837
- SEI1 (seipin): null, classical genetics PMID:24434579
- SLK19 (Slk19p): null, classical genetics PMID:11342098
- SPF1 (ion-transporting P-type ATPase SPF1): null, classical genetics PMID:24392018; null, classical genetics PMID:30785834
- SPO7 (Nem1-Spo7 phosphatase regulatory subunit SPO7): null, homozygous diploid, systematic mutation set PMID:24360837
- SUR1 (mannosylinositol phosphorylceramide synthase catalytic subunit SUR1): null, homozygous diploid, systematic mutation set PMID:24360837
- TOM71 (protein channel TOM71): null, heterozygous diploid, systematic mutation set PMID:14718172
- UAF30 (Uaf30p): null, heterozygous diploid, systematic mutation set PMID:14718172
- YGR176W: null, heterozygous diploid, systematic mutation set PMID:14718172; null, heterozygous diploid, systematic mutation set PMID:24360837; null, homozygous diploid, systematic mutation set PMID:24360837
- YLR282C: null, heterozygous diploid, systematic mutation set PMID:14718172
- YOR111W (nucleotide diphosphatase): null, heterozygous diploid, systematic mutation set PMID:14718172
